Gene list: nuclear body (GO:0016604)
Species: Drosophila melanogaster
Database: FlyEnrichr library GO Cellular Component 2018
Set type: genes annotated to a Gene Ontology cellular component

Genes (61):
B52 Blm bru1 CG10909 CG11560 CG12605 CG14005 CG14230 CG14252 CG17266 CG18766 CG3335 CG3927 CG4021 CG7239 coil crn ctrip Dlip3 elav Fib FLASH Gem3 lark LS2
Lsm10 Lsm11 maca Mettl3 msk mute mxc Myc NiPp1 Ns3 nsr Parp1 qkr58E-3 Rbp1 Rbp1-like Rsf1 RYBP SC35 SF2 Slu7 SmB Smn Snup Spt6 srl
ssp sug Sym tbrd-1 tbrd-2 ttm2 U2af50 vers WDR79 x16 Ythdc1
